Disease: stress-related disorder
Species: Mus musculus
Database: Rat Genome Database disease ontology annotations
Description: This is a mental health disorder that is the result of an atypical response to both short and long-term anxiety due to physical, mental, or emotional stress.
Identifier: DOID:9001131
Synonyms: stress-related disorders
Parent terms: is a Trauma and Stressor Related Disorders
Evidence codes: IEP expression pattern; ISO sequence orthology

Genes annotated directly (28):
- Cnr1 (cannabinoid receptor 1): sexual dimorphism, ISO PMID:27894930
- Crhr1 (corticotropin releasing hormone receptor 1): sexual dimorphism, ISO PMID:29251811; ISO PMID:29990678
- Dlg4 (discs large MAGUK scaffold protein 4): sexual dimorphism, ISO PMID:27894930
- Drd1 (dopamine receptor D1): sexual dimorphism, ISO PMID:23579081
- Drd2 (dopamine receptor D2): sexual dimorphism, ISO PMID:23579081
- Erbb2 (erb-b2 receptor tyrosine kinase 2): ISO PMID:27133902
- Erbb4 (erb-b2 receptor tyrosine kinase 4): ISO PMID:27133902
- Faah (fatty acid amide hydrolase): treatment, ISO PMID:29071769
- Gfap (glial fibrillary acidic protein): sexual dimorphism, ISO PMID:27894930
- Gria2 (glutamate receptor, ionotropic, AMPA2 (alpha 2)): sexual dimorphism, ISO PMID:30654007
- Htr2a (5-hydroxytryptamine (serotonin) receptor 2A): ISO PMID:37794307
- Il6 (interleukin 6): ISO PMID:29458194
- Ncam1 (neural cell adhesion molecule 1): sexual dimorphism, ISO PMID:27894930
- Nfkbia (nuclear factor of kappa light polypeptide gene enhancer in B cells inhibitor, alpha): ISO PMID:29458194
- Ngf (nerve growth factor): ISO PMID:26771945
- Nr3c1 (nuclear receptor subfamily 3, group C, member 1): IEP PMID:25988842; ISO PMID:35661969; ISO PMID:37437420 | sexual dimorphism, ISO PMID:10399770; ISO PMID:29990678; ISO PMID:31102593
- Nr3c2 (nuclear receptor subfamily 3, group C, member 2): ISO PMID:23579081 | sexual dimorphism, ISO PMID:10399770; ISO PMID:23579081; ISO PMID:29251811; 1 more
- Nrg1 (neuregulin 1): ISO PMID:23022220; ISO PMID:27133902
- Oprd1 (opioid receptor, delta 1): ISO PMID:28511993; ISO PMID:30171993
- Oprk1 (opioid receptor, kappa 1): ISO PMID:28511993
- Oprl1 (opioid receptor-like 1): ameliorates, ISO PMID:11981590
- Oprm1 (opioid receptor, mu 1): ISO PMID:28511993
- Pnoc (prepronociceptin): ISO PMID:12093594
- Pomc (pro-opiomelanocortin-alpha): ISO PMID:28511993; ISO PMID:35592377
- Syp (synaptophysin): sexual dimorphism, ISO PMID:27894930
- Tnf (tumor necrosis factor): sexual dimorphism, ISO PMID:30654007
- Tph1 (tryptophan hydroxylase 1): ISO PMID:12153488
- Tph2 (tryptophan hydroxylase 2): ISO PMID:12153488; ISO PMID:30654121; ISO PMID:36495386 | treatment, ISO PMID:31792153
